# primary ciliary dyskinesia 25

Organism: Rattus norvegicus
Source: Alliance of Genome Resources disease annotations
Evidence codes: IEA electronic annotation

A primary ciliary dyskinesia that is characterized by autosomal recessive inheritance with inner and outer dynein arm defect, recurrent upper and lower airway disease, bronchiectasis, decreased fertility and variable occurence of laterality defects and has material basis in homozygous or compound heterozygous mutation in the DYX1C1 gene on chromosome 15q21.

Associated genes (1):
- Dnaaf4 (dynein axonemal assembly factor 4): implicated via orthology, IEA based on DNAAF4 (Hsa), Dnaaf4 (Mmu)

Identifier: DOID:0110615
Synonyms: CILD25; primary ciliary dyskinesia 25, with or without situs inversus
Parent terms: is a primary ciliary dyskinesia
